Organism: Sus scrofa
Source: Gene Ontology annotations
Aspect: biological process
Evidence codes: IBA biological aspect of ancestor; IEA electronic annotation

Genes annotated directly (2):
- MFSD2A: involved in, IEA
- SPNS1: involved in, IBA; IEA

GO term: lysophospholipid transport
The directed movement of phospholipids into, out of or within a cell, or between cells, by means of some agent such as a transporter or pore. A lysophospholipid is a phospholipid that lacks one of its fatty acyl chains; it is an intermediate formed during digestion of dietary and biliary phospholipids.
Identifier: GO:0051977
Parent terms: is a phospholipid transport; is a carbohydrate derivative transport
Child terms with annotated genes: lysophospholipid translocation (1)
